Organism: Sus scrofa
Source: Gene Ontology annotations
Aspect: molecular function
Evidence codes: IBA biological aspect of ancestor; IEA electronic annotation

Genes annotated directly (10):
- EIF2B5: contributes to, IEA | enables, IBA
- EIF2B2: contributes to, IEA | enables, IBA
- EIF4G1: enables, IBA; IEA
- EIF3K: contributes to, IBA | enables, IEA
- EIF3C: contributes to, IBA | enables, IEA
- A0A8W4FH38: contributes to, IBA
- EIF2B1: contributes to, IBA
- EIF4G2: enables, IBA; IEA
- EIF3G: contributes to, IEA | enables, IEA
- EIF5B: enables, IBA; IEA

Genes annotated directly: enables, IBA (6):
EIF2B3, EIF2S3B, EIF4G3, LOC100624149, LOC100738684, MCTS1

Genes annotated directly: enables, IEA; IBA (14):
MTIF3, EIF4E2, EIF3I, EIF1, EIF1B, I3LLC8, EIF1AX, EIF2S2, EIF4E, EIF4E1B, EIF2A, EIF5, EIF4E3, EIF1AY

Genes annotated directly: enables, IEA (11):
DENR EIF1AD EIF2D EIF2S1 EIF3E EIF3J EIF3L EIF4A1 EIF6 LOC102161719 MTIF2

Genes annotated directly: contributes to, IBA; IEA | enables, IEA (5):
EIF3A EIF3D EIF3F EIF3H EIF3M

GO term: translation initiation factor activity
Functions in the initiation of ribosome-mediated translation of mRNA into a polypeptide.
Identifier: GO:0003743
Parent terms: is a translation factor activity
Child terms with annotated genes: cap-dependent translation initiation factor activity (1); IRES-mediated translation initiation factor activity (1)
